Relations of Homo sapiens CTSV in curated interaction databases, through Pathway Commons

CTSV interacts with APC (IntAct/BioGRID) [PMID 24412244]; APTX (BioGRID) [PMID 33961781]; ATP6AP2 (BioGRID) [PMID 33961781]; BMPR1A (IntAct/BioGRID) [PMID 24412244]; BRAF (IntAct/BioGRID) [PMID 24412244]; BUB1 (IntAct/BioGRID) [PMID 24412244]; C1orf35 (BioGRID) [PMID 33961781]; CCDC103 (IntAct/BioGRID) [PMID 28514442, 33961781]; CCL3 (BioGRID) [PMID 33961781]; CCL3L1 (BioGRID) [PMID 33961781]; CCL3L3 (BioGRID) [PMID 33961781]; CCNC (BioGRID) [PMID 33961781]; CCR1 (BioGRID) [PMID 33961781]; CDKN2A (IntAct/BioGRID) [PMID 24412244]; CEP135 (IntAct/BioGRID) [PMID 26638075]; COPG2 (BioGRID) [PMID 35271311]; COPZ1 (BioGRID) [PMID 35271311]; CSGALNACT1 (BioGRID) [PMID 33961781]; CST1 (IntAct/BioGRID) [PMID 28514442, 33961781]; CST3 (BioGRID) [PMID 33961781]; CST6 (BioGRID) [PMID 33961781]; CSTA (BioGRID) [PMID 33961781]; CTNNA1 (IntAct/BioGRID) [PMID 24412244]; CTSK (IntAct/BioGRID) [PMID 26186194, 28514442, 33961781]; CTSL (IntAct/BioGRID) [PMID 26186194, 28514442, 33961781].
CTSV interacts with DCC (IntAct/BioGRID) [PMID 24412244]; DDX19B (IntAct/BioGRID) [PMID 28514442]; DEFA1 (IntAct/BioGRID) [PMID 28514442]; DEFA1B (IntAct/BioGRID) [PMID 28514442]; DEFB106A (BioGRID) [PMID 33961781]; DEFB106B (BioGRID) [PMID 33961781]; DLC1 (IntAct/BioGRID) [PMID 24412244]; DTL (BioGRID) [PMID 33961781]; E2F6 (BioGRID) [PMID 33961781]; ERCC3 (BioGRID) [PMID 33961781]; ESR2 (BioGRID) [PMID 29509190]; FANCG (BioGRID) [PMID 33961781]; FBXO2 (BioGRID) [PMID 33961781]; FTH1 (IntAct/BioGRID) [PMID 28514442, 33961781]; GABPA (BioGRID) [PMID 33961781]; GALNT9 (BioGRID) [PMID 33961781]; GINM1 (IntAct/BioGRID) [PMID 28514442]; GOT1 (BioGRID) [PMID 33961781]; HES4 (BioGRID) [PMID 33961781]; HLA-DPB1 (BioGRID) [PMID 26186194]; IFNA4 (BioGRID) [PMID 33961781]; IGF2R (BioGRID) [PMID 33961781]; KIAA1549 (BioGRID) [PMID 24412244]; KIR3DS1 (IntAct/BioGRID) [PMID 26186194, 28514442, 33961781]; KLHL11 (BioGRID) [PMID 33961781].
CTSV interacts with KNG1 (IntAct/BioGRID) [PMID 26186194, 28514442, 33961781]; L2HGDH (IntAct/BioGRID) [PMID 26186194, 28514442, 33961781]; LIAS (BioGRID) [PMID 33961781]; LLCFC1 (BioGRID) [PMID 33961781]; LRRC10 (BioGRID) [PMID 33961781]; MBD4 (BioGRID) [PMID 33961781]; MBNL1 (BioGRID) [PMID 33961781]; MLH1 (IntAct/BioGRID) [PMID 24412244]; MLH3 (IntAct/BioGRID) [PMID 24412244]; MMRN1 (IntAct/BioGRID) [PMID 26186194, 28514442, 33961781]; MRM1 (BioGRID) [PMID 33961781]; MYCBPAP (BioGRID) [PMID 33961781]; NPPA (IntAct/BioGRID) [PMID 28514442, 33961781]; NRSN1 (BioGRID) [PMID 33961781]; NUDT3 (BioGRID) [PMID 33961781]; PCP4 (BioGRID) [PMID 33961781]; PDGFRA (BioGRID) [PMID 33961781]; PDGFRL (IntAct/BioGRID) [PMID 24412244]; PIM1 (IntAct/BioGRID) [PMID 32707033]; PINK1 (BioGRID) [PMID 33961781]; PLK2 (IntAct/BioGRID) [PMID 26186194, 28514442, 33961781]; PMVK (BioGRID) [PMID 35271311]; PRPF8 (BioGRID) [PMID 28515276]; PTDSS1 (BioGRID) [PMID 33961781]; RAB28 (IntAct/BioGRID) [PMID 27173435].
CTSV interacts with RANBP9 (BioGRID) [PMID 35833506]; RB1 (IntAct/BioGRID) [PMID 24412244]; RBFOX1 (IntAct/BioGRID) [PMID 28514442, 33961781]; RIPPLY3 (BioGRID) [PMID 33961781]; RNF10 (BioGRID) [PMID 33961781]; RNF115 (BioGRID) [PMID 33961781]; SARAF (BioGRID) [PMID 33961781]; SFR1 (BioGRID) [PMID 33961781]; SH2D3A (BioGRID) [PMID 33961781]; SLC25A6 (BioGRID) [PMID 33961781]; SLC37A4 (BioGRID) [PMID 33961781]; SRC (IntAct/BioGRID) [PMID 24412244]; SSR4 (BioGRID) [PMID 26344197]; SSUH2 (BioGRID) [PMID 33961781]; ST14 (BioGRID) [PMID 33961781]; ST6GALNAC6 (BioGRID) [PMID 33961781]; ST7 (BioGRID) [PMID 33961781]; STX17 (BioGRID) [PMID 33961781]; TBC1D22A (BioGRID) [PMID 33961781]; TBC1D22B (IntAct/BioGRID) [PMID 28514442, 33961781]; TEFM (BioGRID) [PMID 33961781]; TMCO3 (BioGRID) [PMID 33961781]; TMPRSS13 (BioGRID) [PMID 33961781]; TRIM41 (BioGRID) [PMID 33961781]; TSPAN6 (BioGRID) [PMID 33961781].
CTSV interacts with VNN2 (IntAct/BioGRID) [PMID 28514442, 33961781]; WIF1 (BioGRID) [PMID 33961781]; ZDHHC6 (BioGRID) [PMID 33961781]; ZIC1 (IntAct/BioGRID) [PMID 28514442, 33961781]; ZNF154 (BioGRID) [PMID 33961781]; ZSCAN12 (IntAct/BioGRID) [PMID 28514442, 33961781].